calcium ion transmembrane transport via low voltage-gated calcium channel
Mus musculus, Gene Ontology annotations

A process in which a calcium ion is transported from one side of a membrane to the other by means of a low voltage-gated calcium channel.

Identifier: GO:0090676
Parent terms: is a calcium ion transmembrane transport
Aspect: biological process
Evidence codes: IDA direct assay

Genes annotated directly (1):
- Wnt3a (WNT family member 3A): involved in, IDA PMID:20371816
